# mmu-miR-7214-5p

Organism: Mus musculus
Source: DIANA-TarBase v9

Targets supported by HITS-CLIP (6):
Plekha8, Vps54, Npat, Rbms1, Samd4b, Ssx2ip
